GO term: meiotic spindle pole
Species: Sus scrofa
Database: Gene Ontology annotations
Description: Either of the ends of a meiotic spindle, a spindle that forms as part of meiosis, where spindle microtubules are organized; usually contains a microtubule organizing center and accessory molecules, spindle microtubules and astral microtubules.
Identifier: GO:0090619
Parent terms: is a spindle pole; part of meiotic spindle
Aspect: cellular component
Evidence codes: IBA biological aspect of ancestor; IEA electronic annotation

Genes annotated directly (1):
- KASH5 (KASH domain containing 5): is active in, IBA | located in, IEA
